# hsa-miR-4682

Organism: Homo sapiens
Source: Harmonizome dataset TargetScan Predicted Nonconserved microRNA Targets
Set type: microRNA
Association: target gene-microRNA associations predicted using nonconserved miRNA seed sequences
Measurement: association by computational motif search

Genes (423):
AGAP7P AGAP11 C1QTNF1 LAP3 ABCB10 AGAP9 AGAP6 AGAP5 AGAP4 METTL14 CATSPERT ARHGAP6 CYP3A43 SLC27A5 NCBP2 CSRP3 TLL2 ABCD3 CYP4F22 IARS1 NFXL1 NXPE4 RARRES1 MRPS2 PIKFYVE
HPS4 BCCIP ZNF30 CPEB4 RASSF6 PEG3 MAP2 GPR34 TCHH TRHDE SPATA9 CEP126 ZC3H7A OAS2 ITIH6 TMEM255A TRAF3IP3 FYB1 DDX60L C15orf61 STAT1 LRRC34 SUCLG2 FAM78A SLC23A1
ASAP2 XYLB ZNF607 IQCH USO1 SEC23B DONSON SLC13A1 CCR9 MATCAP1 PITRM1 YWHAB ITGA6 PAQR5 ARMH4 PTHLH ESRRB GLYAT HSPB8 RTN3 ZNF667 GFRA1 M1AP TRAM1L1 DTX3L
CFAP107 HOXA13 ZNF543 STAMBP CABLES1 BEST1 NEFH KCNA1 B3GNT9 GALNT2 COPS4 DDAH1 API5 LINC02694 RAG1 KRTAP4-6 TRIM65 NSD2 DMD SYNE2 USP30 ZNF48 EID2B OR51E1 WWC2
DEFB132 R3HDM1 ZNF3 CCDC89 IL3 SH3BGRL ANKRD49 RB1 ZNF561-AS1 SPINDOC LCE1C TMED2 WIPF3 KCNV2 SVEP1 LIX1 GLRA3 MMP19 CLK4 LARP4 LRRC31 H2BC18 LZTFL1 PRDX2 SLC44A4
CASC3 RAD21 GDE1 PER1 PLIN2 POLE3 SYNJ1 NPM1 SLC35D1 RAPGEF6 AGAP1 PPP6C PLEKHA8 THAP2 UNC93A APOB UCK1 RIPK1 EEF2 ZDHHC17 MIB1 FCHO2 GUCA1A CSRNP3 GPR171
FAM124A MAP1B TM4SF18 PRDM13 STN1 STAG1 CAMLG OC90 CX3CR1 CFHR5 DMBT1 PHF20L1 CPT1A PNISR MET SLC5A1 PKLR TRAF1 FCGR3B FCGR3A LTN1 THBS2 LAMA4 HIPK1 ZSCAN30
USP46 RFX7 VGLL3 ZNF470 RAD51AP1 LDB3 LCLAT1 CEACAM6 CCNL2 CS FAM220A ZNF614 ZNF324 GPR162 LARP1B CILP2 MBNL1 STXBP5L HSP90AA1 KCNS1 PLPPR5 SOD1 RPL23A ZNF558 ZNF184
FPR3 SKIDA1 GIPC3 MSS51 DCDC1 OSGIN2 CLPTM1 PBRM1 LRRTM4 SEZ6 ADHFE1 SLC26A7 ERP44 SNX20 NFE2L3 ACYP1 SLC26A10P SLC40A1 PTPN21 IL10 ISL2 GATC ANP32A PARPBP PRAF2
NDUFA1 ZBTB1 ELP1 FADS2 ZNF214 RBSN OXGR1 NPAT VIPR1 SYT4 ABLIM2 YBEY NSUN3 NDUFB8 EVI2A NRCAM POLR1F ATP5MG MTPAP ALDH3A1 PRR20B BOK ELAC2 GPATCH2L PRR20A
TUBB6 GNPTAB PLCH1 INPPL1 ZER1 SSC4D MLH3 TXNDC16 C5orf47 TMEM14EP ICA1L CFAP61 CD82 ABR LINC02693 MRPL19 FPGT PRR20C PRR20D PRR20E FTO ACVR1C MORN5 C22orf39 ITGA2
ISM2 EPYC UGT3A1 TVP23A CRYBG1 CCDC102B LINC02872 MESD ZNF146 TMEM242 SSR1 ABTB2 RGS21 IFT70A UGT8 SLCO3A1 MTFR1 PRPF38B HECW2 ERLIN2 C5AR1 CILK1 FZD2 GCC1 ZNF827
SEC22C SPRING1 PTGER2 EGLN3 SASS6 LOXL4 ZBTB24 RABIF MAML1 KIF2A IFT57 MMP13 EGR2 LATS2 ERLIN1 SLCO5A1 PIGH RBX1 ALCAM CREG1 SMIM17 WDR20 TOMM34 FAM3C ATP8A2
TOR2A TSPYL1 GCNT4 RCHY1 MAGEC2 RFK DRC8 GNRHR MCCC2 CYP2U1 GRAMD1C ADPGK RNASEH1 RASGRP1 TRIM55 NUP155 ATP7B CTPS2 ALDH1B1 SETD6 WASHC5 CHST14 DYM WIPF1 RBBP9
USH2A PLPP1 FCAR NCK1 MAP9 CNPY3 TXNDC9 FASTKD3 GNL1 STARD4 F2RL2 RDH11 DNMT3B TNFSF14 SIRPB2 FSCN1 CTNS ASAP1 INTS14 FUT8 RBM27 OLFM4 GPR88 PLCL2 RAP2A
QNG1 PTX3 NUP35 RTP1 COLQ TTC4 EXOC6 FBXO11 GIMAP8 HSPA1A ZNF597 MKRN3 FEZ2 AP4E1 CCDC91 MTFR1L ALDH4A1 HOXC6 DRD5 ZSCAN22 ANKRD20A4P RMDN2 ATE1 MEAK7 NME9
ANKRD44 KARS1 SH2D4B ZKSCAN5 JDP2 KCNB1 ANKRD20A1 ANKRD20A3P CYP3A5 ATF7IP SMAD5 POLG MAPKAPK2 SLC7A9 PICALM AARSD1 RETNLB SAMTOR SYNPR KIF16B C5orf22 ANKRD20A2P BCL2L15

Link: http://www.targetscan.org/cgi-bin/targetscan/vert_70/targetscan.cgi?mirg=hsa-miR-4682
